Abnormal Somatic Nervous System Physiology MP:0005423
Mus musculus, Enrichr library MGI Mammalian Phenotype Level 4 2024

Set type: genes associated with a phenotype
Resource: http://www.informatics.jax.org/

Genes (12):
- Atp1a2 (ATPase, Na+/K+ transporting, alpha 2 polypeptide)
- Bsn (bassoon)
- Cntn2 (contactin 2)
- Dbx1 (developing brain homeobox 1)
- Dscam (DS cell adhesion molecule)
- Egr3 (early growth response 3)
- L1cam (L1 cell adhesion molecule)
- Pbx3 (pre B cell leukemia homeobox 3)
- Slc12a5 (solute carrier family 12, member 5)
- Tas1r1 (taste receptor, type 1, member 1)
- Tas1r2 (taste receptor, type 1, member 2)
- Tas1r3 (taste receptor, type 1, member 3)
